Set: PMC2940266__F1
Species: Homo sapiens
Database: Harmonizome dataset PFOCR Pathway Figure Associations 2024
Description: Phosphatase and Tensin Homologue deleted on Chromosome 10: Extending its PTENtacles (Pathway Figure Optical Character Recognition, )
Study: PMC2940266
Link: https://pfocr.wikipathways.org/figures/PMC2940266__F1.html
Set type: pathway
Association: protein-pathway associations extracted from figures in published literature
Measurement: association by literature curation

Genes (7):
BAD GSK3A GSK3B MDM2 MTOR PDK1 PTEN
